Organism: Xenopus laevis
Source: Alliance of Genome Resources disease annotations
Evidence codes: IEA electronic annotation

Associated genes (2):
- ackr3.L (atypical chemokine receptor 3 L homeolog): implicated via orthology, IEA based on ACKR3 (Hsa)
- ackr3.S (atypical chemokine receptor 3 S homeolog): implicated via orthology, IEA based on ACKR3 (Hsa)

Further genes annotated to more specific terms (6):
col25a1.2.L, col25a1.2.S, kif21a.L, phox2a.S, tubb3.L, tubb3.S

Disease: congenital fibrosis of the extraocular muscles
An ocular motility disease that is characterized by the inability to move the eyes in certain directions, droopy eyelids and eyes that are fixed in an abnormal position.
Identifier: DOID:0080143
Synonyms: CFEOM; congenital external ophthalmoplegia; congenital fibrosis of extraocular muscles; congenital fibrosis syndrome; congenital ophthalmoplegia; general fibrosis syndrome
Parent terms: is a physical disorder; is a ocular motility disease; is a ophthalmoplegia; is a Fibrosis
Child terms with annotated genes: congenital fibrosis of the extraocular muscles 1 (1); congenital fibrosis of the extraocular muscles 2 (1); congenital fibrosis of the extraocular muscles 3A (2); congenital fibrosis of the extraocular muscles 5 (2)
